regulation of cell fate specification (GO:0042659)
Homo sapiens, miEAA, GO Annotations indirect mature

microRNAs (485):
hsa-let-7b-5p, hsa-let-7c-5p, hsa-let-7e-5p, hsa-let-7f-5p, hsa-miR-1-3p, hsa-miR-103a-3p, hsa-miR-106b-5p, hsa-miR-10a-5p, hsa-miR-1183, hsa-miR-1184, hsa-miR-1193, hsa-miR-1199-5p, hsa-miR-1202, hsa-miR-1205, hsa-miR-1224-3p, hsa-miR-1226-3p, hsa-miR-1226-5p, hsa-miR-1228-3p, hsa-miR-1229-3p, hsa-miR-1237-3p, hsa-miR-124-3p, hsa-miR-1248, hsa-miR-1249-5p, hsa-miR-1255a, hsa-miR-1255b-2-3p,
hsa-miR-1255b-5p, hsa-miR-125a-3p, hsa-miR-125b-2-3p, hsa-miR-1260a, hsa-miR-1260b, hsa-miR-1262, hsa-miR-1267, hsa-miR-1273h-5p, hsa-miR-1275, hsa-miR-1276, hsa-miR-128-3p, hsa-miR-1284, hsa-miR-1288-5p, hsa-miR-129-5p, hsa-miR-1296-5p, hsa-miR-1297, hsa-miR-1304-3p, hsa-miR-1305, hsa-miR-1322, hsa-miR-1323, hsa-miR-1343-3p, hsa-miR-141-5p, hsa-miR-143-3p, hsa-miR-145-5p, hsa-miR-146a-5p,
hsa-miR-1470, hsa-miR-147b-3p, hsa-miR-149-5p, hsa-miR-150-5p, hsa-miR-153-5p, hsa-miR-15a-5p, hsa-miR-15b-5p, hsa-miR-16-5p, hsa-miR-17-3p, hsa-miR-17-5p, hsa-miR-181a-5p, hsa-miR-186-5p, hsa-miR-188-3p, hsa-miR-18a-3p, hsa-miR-18a-5p, hsa-miR-18b-5p, hsa-miR-1908-5p, hsa-miR-1913, hsa-miR-1914-3p, hsa-miR-1914-5p, hsa-miR-1915-3p, hsa-miR-193b-3p, hsa-miR-195-5p, hsa-miR-197-3p, hsa-miR-19a-3p,
hsa-miR-19b-3p, hsa-miR-203b-3p, hsa-miR-204-3p, hsa-miR-204-5p, hsa-miR-205-3p, hsa-miR-205-5p, hsa-miR-20a-5p, hsa-miR-20b-5p, hsa-miR-210-5p, hsa-miR-211-3p, hsa-miR-211-5p, hsa-miR-2114-3p, hsa-miR-2116-3p, hsa-miR-216a-3p, hsa-miR-216a-5p, hsa-miR-22-3p, hsa-miR-221-3p, hsa-miR-221-5p, hsa-miR-222-3p, hsa-miR-2276-5p, hsa-miR-23a-5p, hsa-miR-23b-5p, hsa-miR-24-3p, hsa-miR-25-3p, hsa-miR-26a-5p,
hsa-miR-26b-5p, hsa-miR-296-3p, hsa-miR-29a-5p, hsa-miR-29b-2-5p, hsa-miR-3065-5p, hsa-miR-30a-3p, hsa-miR-30a-5p, hsa-miR-30b-3p, hsa-miR-30b-5p, hsa-miR-30c-1-3p, hsa-miR-30c-2-3p, hsa-miR-30c-5p, hsa-miR-30d-3p, hsa-miR-30e-3p, hsa-miR-3119, hsa-miR-3120-3p, hsa-miR-3120-5p, hsa-miR-3122, hsa-miR-3140-3p, hsa-miR-3141, hsa-miR-3148, hsa-miR-3151-5p, hsa-miR-3152-5p, hsa-miR-3153, hsa-miR-3154,
hsa-miR-3156-3p, hsa-miR-3158-3p, hsa-miR-3158-5p, hsa-miR-3162-3p, hsa-miR-3173-3p, hsa-miR-3180, hsa-miR-3180-3p, hsa-miR-3184-5p, hsa-miR-3187-3p, hsa-miR-3191-5p, hsa-miR-3194-3p, hsa-miR-3196, hsa-miR-32-5p, hsa-miR-323a-5p, hsa-miR-324-3p, hsa-miR-324-5p, hsa-miR-329-5p, hsa-miR-330-3p, hsa-miR-331-3p, hsa-miR-335-3p, hsa-miR-335-5p, hsa-miR-337-3p, hsa-miR-338-5p, hsa-miR-339-5p, hsa-miR-342-3p,
hsa-miR-346, hsa-miR-34a-5p, hsa-miR-3529-3p, hsa-miR-361-3p, hsa-miR-3611, hsa-miR-3612, hsa-miR-3616-3p, hsa-miR-363-3p, hsa-miR-365a-3p, hsa-miR-3663-5p, hsa-miR-3665, hsa-miR-3667-3p, hsa-miR-367-3p, hsa-miR-367-5p, hsa-miR-3672, hsa-miR-3681-3p, hsa-miR-3686, hsa-miR-3689a-3p, hsa-miR-3689b-3p, hsa-miR-3689c, hsa-miR-3689d, hsa-miR-3692-3p, hsa-miR-370-5p, hsa-miR-378a-5p, hsa-miR-383-3p,
hsa-miR-3908, hsa-miR-3913-5p, hsa-miR-3915, hsa-miR-3924, hsa-miR-3925-3p, hsa-miR-3928-3p, hsa-miR-3934-3p, hsa-miR-3942-5p, hsa-miR-3972, hsa-miR-421, hsa-miR-423-3p, hsa-miR-423-5p, hsa-miR-424-5p, hsa-miR-4252, hsa-miR-4261, hsa-miR-4278, hsa-miR-4284, hsa-miR-4287, hsa-miR-4288, hsa-miR-429, hsa-miR-4293, hsa-miR-4294, hsa-miR-4305, hsa-miR-431-5p, hsa-miR-4311,
hsa-miR-4328, hsa-miR-4421, hsa-miR-4422, hsa-miR-4423-5p, hsa-miR-4435, hsa-miR-4436b-5p, hsa-miR-4443, hsa-miR-4446-3p, hsa-miR-4446-5p, hsa-miR-4447, hsa-miR-4455, hsa-miR-4463, hsa-miR-4465, hsa-miR-4466, hsa-miR-4468, hsa-miR-4469, hsa-miR-4471, hsa-miR-4472, hsa-miR-4476, hsa-miR-4481, hsa-miR-449a, hsa-miR-449b-5p, hsa-miR-4504, hsa-miR-450a-1-3p, hsa-miR-4510,
hsa-miR-451b, hsa-miR-4525, hsa-miR-4528, hsa-miR-4533, hsa-miR-455-3p, hsa-miR-4635, hsa-miR-4639-3p, hsa-miR-4640-5p, hsa-miR-4646-5p, hsa-miR-4648, hsa-miR-4665-5p, hsa-miR-4667-3p, hsa-miR-4668-5p, hsa-miR-4670-3p, hsa-miR-4675, hsa-miR-4680-5p, hsa-miR-4681, hsa-miR-4685-3p, hsa-miR-4687-5p, hsa-miR-4688, hsa-miR-4701-3p, hsa-miR-4701-5p, hsa-miR-4703-5p, hsa-miR-4706, hsa-miR-4708-5p,
hsa-miR-4710, hsa-miR-4713-5p, hsa-miR-4721, hsa-miR-4723-5p, hsa-miR-4726-3p, hsa-miR-4726-5p, hsa-miR-4729, hsa-miR-4731-3p, hsa-miR-4735-3p, hsa-miR-4741, hsa-miR-4742-3p, hsa-miR-4745-5p, hsa-miR-4746-3p, hsa-miR-4749-3p, hsa-miR-4749-5p, hsa-miR-4753-3p, hsa-miR-4755-3p, hsa-miR-4755-5p, hsa-miR-4760-3p, hsa-miR-4766-3p, hsa-miR-4768-5p, hsa-miR-4770, hsa-miR-4772-3p, hsa-miR-4774-5p, hsa-miR-4777-5p,
hsa-miR-4778-5p, hsa-miR-4779, hsa-miR-4787-5p, hsa-miR-4789-5p, hsa-miR-4793-3p, hsa-miR-4801, hsa-miR-4802-5p, hsa-miR-483-3p, hsa-miR-484, hsa-miR-486-3p, hsa-miR-491-3p, hsa-miR-491-5p, hsa-miR-495-3p, hsa-miR-497-3p, hsa-miR-497-5p, hsa-miR-4999-3p, hsa-miR-5001-3p, hsa-miR-5006-3p, hsa-miR-5006-5p, hsa-miR-500a-5p, hsa-miR-5010-5p, hsa-miR-505-3p, hsa-miR-505-5p, hsa-miR-508-5p, hsa-miR-5088-5p,
hsa-miR-5092, hsa-miR-513b-5p, hsa-miR-5187-5p, hsa-miR-5189-3p, hsa-miR-518d-5p, hsa-miR-518e-5p, hsa-miR-518f-5p, hsa-miR-5194, hsa-miR-519a-5p, hsa-miR-519b-5p, hsa-miR-519c-5p, hsa-miR-519d-3p, hsa-miR-520c-5p, hsa-miR-520d-5p, hsa-miR-520h, hsa-miR-522-5p, hsa-miR-523-5p, hsa-miR-524-5p, hsa-miR-526a-5p, hsa-miR-532-3p, hsa-miR-543, hsa-miR-548a-3p, hsa-miR-548aa, hsa-miR-548ap-3p, hsa-miR-548as-3p,
hsa-miR-548at-3p, hsa-miR-548ay-3p, hsa-miR-548c-3p, hsa-miR-548s, hsa-miR-548t-3p, hsa-miR-5586-3p, hsa-miR-5589-5p, hsa-miR-559, hsa-miR-5681a, hsa-miR-5681b, hsa-miR-5691, hsa-miR-5693, hsa-miR-5696, hsa-miR-5698, hsa-miR-5699-3p, hsa-miR-570-3p, hsa-miR-574-5p, hsa-miR-579-3p, hsa-miR-583, hsa-miR-588, hsa-miR-589-3p, hsa-miR-590-3p, hsa-miR-603, hsa-miR-6069, hsa-miR-6075,
hsa-miR-6088, hsa-miR-609, hsa-miR-6124, hsa-miR-6127, hsa-miR-6129, hsa-miR-6130, hsa-miR-6131, hsa-miR-6133, hsa-miR-6134, hsa-miR-615-3p, hsa-miR-625-5p, hsa-miR-632, hsa-miR-640, hsa-miR-642a-5p, hsa-miR-650, hsa-miR-6501-5p, hsa-miR-6502-3p, hsa-miR-6509-3p, hsa-miR-6512-3p, hsa-miR-6513-5p, hsa-miR-652-3p, hsa-miR-657, hsa-miR-659-3p, hsa-miR-661, hsa-miR-663a,
hsa-miR-664b-3p, hsa-miR-671-5p, hsa-miR-6720-5p, hsa-miR-6722-5p, hsa-miR-6728-3p, hsa-miR-6730-5p, hsa-miR-6731-5p, hsa-miR-6733-5p, hsa-miR-6734-3p, hsa-miR-6734-5p, hsa-miR-6736-3p, hsa-miR-6736-5p, hsa-miR-6738-5p, hsa-miR-6739-5p, hsa-miR-6742-3p, hsa-miR-6743-5p, hsa-miR-6746-3p, hsa-miR-6748-3p, hsa-miR-675-5p, hsa-miR-6751-3p, hsa-miR-6753-5p, hsa-miR-6758-3p, hsa-miR-6759-3p, hsa-miR-6762-5p, hsa-miR-6764-5p,
hsa-miR-6767-3p, hsa-miR-6772-5p, hsa-miR-6776-5p, hsa-miR-6778-3p, hsa-miR-6779-5p, hsa-miR-6780a-5p, hsa-miR-6782-5p, hsa-miR-6783-3p, hsa-miR-6783-5p, hsa-miR-6787-3p, hsa-miR-6787-5p, hsa-miR-6788-5p, hsa-miR-6789-5p, hsa-miR-6791-3p, hsa-miR-6792-3p, hsa-miR-6795-3p, hsa-miR-6797-5p, hsa-miR-6799-5p, hsa-miR-6801-5p, hsa-miR-6805-3p, hsa-miR-6809-3p, hsa-miR-6811-3p, hsa-miR-6816-5p, hsa-miR-6817-3p, hsa-miR-6823-3p,
hsa-miR-6824-5p, hsa-miR-6825-5p, hsa-miR-6826-3p, hsa-miR-6827-5p, hsa-miR-6829-3p, hsa-miR-6832-3p, hsa-miR-6833-3p, hsa-miR-6836-3p, hsa-miR-6838-5p, hsa-miR-6840-3p, hsa-miR-6845-3p, hsa-miR-6845-5p, hsa-miR-6849-3p, hsa-miR-6851-5p, hsa-miR-6864-3p, hsa-miR-6865-3p, hsa-miR-6867-5p, hsa-miR-6868-3p, hsa-miR-6870-5p, hsa-miR-6873-3p, hsa-miR-6876-5p, hsa-miR-6878-5p, hsa-miR-6880-5p, hsa-miR-6887-3p, hsa-miR-6890-3p,
hsa-miR-6891-5p, hsa-miR-6892-3p, hsa-miR-7-5p, hsa-miR-7106-5p, hsa-miR-7110-3p, hsa-miR-7111-5p, hsa-miR-7151-5p, hsa-miR-7158-3p, hsa-miR-744-3p, hsa-miR-744-5p, hsa-miR-765, hsa-miR-766-3p, hsa-miR-766-5p, hsa-miR-767-3p, hsa-miR-7703, hsa-miR-7847-3p, hsa-miR-7977, hsa-miR-8055, hsa-miR-8059, hsa-miR-8062, hsa-miR-8070, hsa-miR-8085, hsa-miR-8485, hsa-miR-873-3p, hsa-miR-874-3p,
hsa-miR-875-3p, hsa-miR-877-3p, hsa-miR-887-5p, hsa-miR-924, hsa-miR-92a-2-5p, hsa-miR-92a-3p, hsa-miR-92b-3p, hsa-miR-92b-5p, hsa-miR-93-5p, hsa-miR-98-5p
